# Motor Cortex-cluster-FEZF2+ C9orf135-AS1+ Layer 5-6 Glutamatergic Neuron

Organism: Homo sapiens
Source: Enrichr library Azimuth 2023
Set type: marker genes of a cell type
Resource: https://azimuth.hubmapconsortium.org/

Genes (9):
OPCML, SEMA5A, LRRTM4, FEZF2, CFAP95-DT, RALYL, PRKD1, EGFEM1P, HS3ST4
